Organism: Xenopus laevis
Source: Gene Ontology annotations
Aspect: biological process
Evidence codes: ISS sequence or structural similarity

Genes annotated directly (1):
- spast.S (spastin S homeolog): acts upstream of or within, ISS

GO term: mitotic spindle disassembly
The controlled breakdown of the spindle during a mitotic cell cycle.
Identifier: GO:0051228
Synonyms: mitotic spindle breakdown; mitotic spindle catabolism; mitotic spindle degradation; spindle breakdown during mitosis; spindle degradation during mitosis; spindle disassembly during mitosis
Parent terms: is a mitotic spindle organization; is a spindle disassembly
